Organism: Homo sapiens
Source: ChEA3 tissue library, fibroblast
Content: genes co-expressed with the factor in samples of this tissue

Co-expressed genes (300):
TIPRL, CAPZA2, RP1-40G4P.1, TOMM5, SKP1, RPL21P33, TMTC3, TEX9, UCHL3, TIMM9, MRPL13, SDHD, DPY30, TXNDC9, COX16, MOB4, SEC22B, SMIM20, RP11-355O1.7, IER3IP1, SRP14, SEC11C, NDUFC1, MRPL50, SMU1,
RP4-777O23.3, TMED7, PCDHB4, EIF4E, RCN2, TMEM14A, SCOC, STMP1, SUMO1, POLR2K, SAP18, ALG2, TMBIM4, PSMA2, NBDY, COMMD8, SEZ6, AC008914.1, SPCS2, TMEM167A, MRPL33, C15orf61, NDUFB4, BTF3L4, MPHOSPH6,
PAFAH1B2, RP11-889L3.4, KGD4, MNAT1, WASHC3, RPS3AP5, LSM6, SEM1, VPS29, SELENOK, SELENOT, MEAF6, ZFAND1, NDUFA12, TAF12, SEC61B, DNAJC19, TXN, HMGB1P1, SAR1A, RPL7P23, C1D, RBIS, HSBP1, NDUFS4,
ERGIC2, CHMP5, FKBP3, PPIL4, COX7A2L, NDUFC2, PSMA4, SUMO2, RPL15, GNG11, DNAJA1, COX20, RP11-613M5.2, EEF1A1P14, AZI2, YBEY, ASF1A, KATNBL1, NDUFA5, PFDN4, SUB1, C14orf119, COMMD6, TMEM242, EXOSC3,
NDUFAF4, MTRF1L, CWC15, UBE2B, CAMTA1, CHMP2B, NDUFB3, MPLKIP, NDUFB6, COX17, TXNDC17, UBE2V2, SYNJ2BP-COX16, SF3B6, ACOT13, CTD-3035D6.1, HMGN3, SEC61G, RAMAC, DERL2, DCUN1D1, ARLN, UFM1, EEF1E1, SNRPF,
C8orf88, TIMM8A, CMC1, PTPMT1, NDUFV2P1, POLR3GL, UBE2D3, SPCS1, SVIP, MTRNR2L2, MCMDC2, REEP5, ARL3, PDCD5, SNRPG, SNRPB2, GET1, IGBP1, FTH1P10, CTC-487M23.8, CISD1, RP11-270C12.3, RBM18, PTS, SOD1,
POLE4, MRPS31, COA8, SMIM26, NDUFAF2, CISD2, TPMT, RP13-93L13.2, RAB9A, DSTN, ETFRF1, TSPYL1, EID1, NAA20, XTBD1, RAB18, MMADHC, SRPRB, C1orf52, GNG10, COX6C, RPL21P28, COPS4, HIGD1A, METTL5,
TMX1, VCF2, DIMT1, MRPL35, UBE2N, OSTC, MPC1, CHURC1, C11orf58, H3-3B, RLIG1, CYP20A1, SYPL1, SPAG16, UBE2L3, MRPS18C, TMA7, GEMIN7, MRPS35, COPS8, MRPS14, COA3, RP11-113D6.10, PSMA1, C6orf62,
ZCRB1, SMN2, MAGOHB, RPP38, HIKESHI, SS18L2, MKKS, CACYBP, COX14, POMP, RP11-572P18.1, C14orf39, MED7, BCAS2, RWDD1, NAXE, COXFA4, BET1, RBX1, PIP4P2, NFU1, TMEM258, DAD1, MRPL22, ATP5MC3,
ARL1, SELENOF, DLD, TMCO1, PIGP, NQO1, C1orf56, VAPA, COX5B, RPS27L, LSM3, TSPAN6, MED21, LL22NC03-80A10.6, PRELID3B, ERP44, TRMT61B, TMEM70, UQCR10, MRPL19, DPH3, TEFM, RPP30, MRPS12, MRPL32,
APOOL, TMEM263, PSMB2, AK6, UQCC5, REEP3, LSM12, TRMT10C, HPF1, GTF2A2, UQCR11, ATP6V1G1, NDUFA6, COX7A2, TMEM126A, SMIM30, EIF2S1, ERG28, UQCRQ, NUDT19, CYCS, CNIH1, JKAMP, SSR1, CSNK1A1,
FASTKD2, RPA3, MRPL57, NIPSNAP3A, TOR1AIP1, AC027612.6, FDX1, MYL12B, ACTR10, ACTR6, RPL36AL, MGST1, ETNK1, MIER1, CAPZA1, ATP5F1C, CDC42, MRPL17, CEP57, PSMA3, COX7B, KIAA1586, EMC4, SDHAF2, ANKRD49

Transcription factor: THAP1 (THAP domain containing 1)
